beta-tubulin binding
Drosophila melanogaster, Gene Ontology annotations

Binding to the microtubule constituent protein beta-tubulin.

Identifier: GO:0048487
Synonyms: beta tubulin binding
Parent terms: is a tubulin binding
Aspect: molecular function
Evidence codes: IBA biological aspect of ancestor; IDA direct assay; IEA electronic annotation; ISS sequence or structural similarity

Genes annotated directly (5):
- Tbcd (Tubulin-binding cofactor D): enables, IEA; ISS; IBA
- CG9072 (uncharacterized protein): enables, IEA
- Tbca (Tubulin binding cofactor A): enables, IEA
- mgr (merry-go-round): enables, IDA PMID:22451918
- Arl8 (ADP ribosylation factor-like 8): enables, ISS PMID:15331635

Genes annotated directly: enables, IBA (4):
CG12983, CG15373, CG33286, CG33287
